regulation of AMPA receptor activity (GO:2000311)
Mus musculus, miEAA, GO Annotations indirect mature

microRNAs (59):
- mmu-miR-5101
- mmu-miR-327
- mmu-miR-425-5p
- mmu-miR-34c-5p
- mmu-miR-1198-5p
- mmu-miR-24-3p
- mmu-miR-7b-5p
- mmu-miR-466a-5p
- mmu-miR-466l-3p
- mmu-miR-669b-5p
- mmu-miR-136-5p
- mmu-miR-20b-5p
- mmu-miR-20a-5p
- mmu-miR-26a-5p
- mmu-miR-466d-5p
- mmu-miR-343
- mmu-miR-15a-5p
- mmu-miR-709
- mmu-miR-106a-5p
- mmu-miR-19b-3p
- mmu-miR-1187
- mmu-miR-34a-5p
- mmu-miR-34b-5p
- mmu-miR-129-5p
- mmu-miR-340-5p
- mmu-miR-3071-5p
- mmu-miR-466p-5p
- mmu-miR-190a-5p
- mmu-miR-543-3p
- mmu-miR-760-5p
- mmu-miR-124-3p
- mmu-miR-449c-5p
- mmu-miR-3961
- mmu-miR-379-5p
- mmu-miR-17-5p
- mmu-miR-30e-5p
- mmu-miR-466i-5p
- mmu-miR-466e-5p
- mmu-miR-758-3p
- mmu-miR-495-3p
- mmu-miR-297a-5p
- mmu-miR-223-3p
- mmu-miR-1192
- mmu-miR-466l-5p
- mmu-miR-106b-5p
- mmu-miR-297c-5p
- mmu-miR-541-5p
- mmu-miR-592-5p
- mmu-miR-669n
- mmu-miR-297b-5p
- mmu-miR-149-5p
- mmu-miR-449b
- mmu-miR-449a-5p
- mmu-miR-27b-3p
- mmu-miR-93-5p
- mmu-miR-466k
- mmu-miR-511-3p
- mmu-miR-324-3p
- mmu-miR-1193-5p
